# proteasome regulatory particle

Organism: Candida albicans SC5314
Source: Gene Ontology annotations
Aspect: cellular component
Evidence codes: IBA biological aspect of ancestor; IEA electronic annotation; ISS sequence or structural similarity

A multisubunit complex, which caps one or both ends of the proteasome core complex. This complex recognizes and unfolds ubiquitinated proteins, and translocates them to the proteasome core complex.

Genes annotated directly (2):
- RPN7 (proteasome regulatory particle lid subunit): part of, IBA
- PR26 (proteasome regulatory particle base subunit): part of, ISS PMID:11378898

Genes annotated directly: part of, IEA (4):
RPN1 RPN12 RPT2 RPN8

Further genes annotated to more specific terms (13):
CAALFM_C100820WA, RPN10, RPN11, RPN13, RPN2, RPN3, RPN5, RPN6, RPN9, RPT1, RPT4, RPT5, RPT6

Identifier: GO:0005838
Synonyms: PA700-dependent proteasome activator
Parent terms: is a protein-containing complex; part of proteasome accessory complex
Child terms with annotated genes: proteasome regulatory particle, base subcomplex (9); proteasome regulatory particle, lid subcomplex (10)
